Gene set: TG(20:4(8Z,11Z,14Z,17Z)/15:0/o-18:0)
Species: Homo sapiens
Database: Harmonizome dataset HMDB Metabolites of Enzymes
Link: http://www.hmdb.ca/metabolites/HMDB55545
Set type: metabolite
Association: protein-metabolite associations by manual literature curation
Measurement: association by literature curation

Genes (34):
PLB1, APOA1, MTTP, CEL, APOB, MOGAT2, MOGAT1, CD36, PNLIPRP1, SLC27A1, CPT2, APOA4, APOC3, MOGAT3, CPT1A, LIPF, P4HB, APOE, PNPLA3, DGAT1, CETP, LIPG, MGLL, LPL, CES1,
APOA5, LIPA, LIPC, CPT1B, PNPLA4, PNLIP, PNLIPRP2, DGAT2, LIPE
